# Oculocutaneous albinism type 3

Organism: Homo sapiens
Source: Orphanet rare diseases and associated genes

A form of oculocutaneous albinism (OCA) characterized by rufous or brown albinism and occurring mainly in the African population.

Associated genes (1):
- TYRP1 (tyrosinase related protein 1): disease-causing germline mutation(s)

Identifier: ORPHA:79433
Parent terms: is a Oculocutaneous albinism
